microRNA set: channel inhibitor activity (GO:0016248)
Species: Homo sapiens
Database: miEAA, GO Annotations indirect mature

microRNAs (68):
- hsa-miR-708-5p
- hsa-miR-34c-5p
- hsa-miR-1284
- hsa-miR-9-5p
- hsa-miR-449a
- hsa-miR-192-5p
- hsa-miR-15b-5p
- hsa-miR-15a-3p
- hsa-miR-34a-5p
- hsa-miR-375-3p
- hsa-miR-190b-5p
- hsa-miR-143-3p
- hsa-miR-206
- hsa-miR-494-3p
- hsa-miR-135a-5p
- hsa-miR-211-5p
- hsa-miR-29a-3p
- hsa-miR-139-5p
- hsa-miR-195-5p
- hsa-miR-34b-5p
- hsa-miR-29b-3p
- hsa-miR-26a-1-3p
- hsa-miR-196b-5p
- hsa-miR-224-5p
- hsa-miR-103a-3p
- hsa-miR-34a-3p
- hsa-miR-148a-3p
- hsa-miR-125a-5p
- hsa-miR-125b-5p
- hsa-miR-30b-5p
- hsa-miR-205-5p
- hsa-miR-181a-5p
- hsa-miR-376c-3p
- hsa-miR-497-5p
- hsa-miR-630
- hsa-miR-33b-5p
- hsa-miR-448
- hsa-miR-181d-5p
- hsa-miR-429
- hsa-miR-21-5p
- hsa-miR-17-5p
- hsa-miR-204-5p
- hsa-miR-34b-3p
- hsa-miR-184
- hsa-miR-16-1-3p
- hsa-miR-18a-5p
- hsa-miR-215-5p
- hsa-miR-451a
- hsa-miR-182-5p
- hsa-miR-181c-5p
- hsa-miR-7-5p
- hsa-miR-96-5p
- hsa-miR-136-5p
- hsa-miR-200b-3p
- hsa-let-7a-5p
- hsa-miR-98-5p
- hsa-miR-1915-3p
- hsa-miR-24-2-5p
- hsa-miR-181b-5p
- hsa-miR-503-5p
- hsa-miR-365a-3p
- hsa-miR-16-5p
- hsa-miR-15a-5p
- hsa-miR-29c-3p
- hsa-miR-200c-3p
- hsa-miR-126-3p
- hsa-miR-153-3p
- hsa-miR-20a-5p
